Gene list: HTA2
Organism: Saccharomyces cerevisiae
Source: Enrichr library PPI Hub Proteins
Set type: proteins that physically interact with the named protein or belong to its complex
Resource: http://amp.pharm.mssm.edu/X2K

Genes (172):
POB3, SIR2, IOC3, CCT8, ABF1, HOS3, STU2, SCJ1, SPT15, EPL1, SPT10, SWI6, RSC9, POX1, RPL4B, HSP78, UBP3, DJP1, NET1, MOT1, MCM5, SET3, ISW1, LHP1, RFC4,
HHO1, IMD3, RAD53, MIR1, IXR1, SSB1, NTO1, GCN1, URA2, CCT7, POL2, RRP8, HTA2, SSB2, RLF2, RPS1B, HSC82, RET1, YNG2, SIN3, SIR3, HHF1, RPS3, ATP1, SAS3,
FBA1, SSA2, HIR2, TEF1, CTF18, RCO1, CCT3, MSH2, FPR4, KAR2, SFC1, PRP4, ASF1, CHD1, KAP123, CBF2, SFH1, RVB2, ESF1, STH1, RSC4, XRN1, EAF3, YKT6, TSA1,
MCM7, RPL3, RVB1, SPT5, ISW2, UAF30, RPS4A, AFT1, RSC3, YHP1, HAP2, MCM3, PGI1, MDJ1, ABF2, RTT102, POR1, STT4, PCK1, SWI4, TAF14, AZF1, YDJ1, TAF1, EAF5,
SNF2, LST8, GCN5, NAP1, TIF4631, YTA7, TBF1, CKA2, PSY2, PAB1, EAF6, NHP6A, HTB2, TRA1, RTT106, SAC6, RPL5, ECM10, RFC1, PWP2, OLA1, HTB1, SSC1, MCM2, MBP1,
HSP26, HHT1, SET2, SWD2, PAD1, COQ4, COP1, ESA1, BEM2, MCM4, HTZ1, ARP8, SSE1, HIR1, GLT1, KAP114, MSN2, IDH1, BMH1, INO80, RSC6, CAJ1, PSH1, UTP7, KAP104,
BRE5, ORC1, SSA1, HDA1, ARP9, LGE1, ARP4, PSA1, CCH1, SPT16, PPH22, BRE1, RSC58, RRP5, RSC2, ITC1, IOC2, FPR3, CDC48, SSA3, HSP104, NPL6
